# Lymph Node-naive Thymus-Derived Cd4-Positive, Alpha-Beta T Cell

Organism: Homo sapiens
Source: Enrichr library Tabula Sapiens
Set type: marker genes of a cell type
Resource: https://tabula-sapiens-portal.ds.czbiohub.org/

Genes (100):
- RPL14 (ribosomal protein L14)
- RPL21 (ribosomal protein L21)
- RPS27A (ribosomal protein S27a)
- RPL37A (ribosomal protein L37a)
- RPS14 (ribosomal protein S14)
- MT-ND3 (mitochondrially encoded NADH dehydrogenase 3)
- TPT1 (tumor protein, translationally-controlled 1)
- RPS5 (ribosomal protein S5)
- IL7R (interleukin 7 receptor)
- PTMA (prothymosin alpha)
- EIF1 (eukaryotic translation initiation factor 1)
- MT-CYB (mitochondrially encoded cytochrome b)
- RPL6 (ribosomal protein L6)
- RPS10 (ribosomal protein S10)
- RPS8 (ribosomal protein S8)
- RPS29 (ribosomal protein S29)
- RPL11 (ribosomal protein L11)
- RPL8 (ribosomal protein L8)
- RPLP1 (ribosomal protein lateral stalk subunit P1)
- RPS16 (ribosomal protein S16)
- RPL41 (ribosomal protein L41)
- RPS11 (ribosomal protein S11)
- RACK1 (receptor for activated C kinase 1)
- TMSB4X (thymosin beta 4 X-linked)
- RPL35A (ribosomal protein L35a)
- RPS3A (ribosomal protein S3A)
- RPS19 (ribosomal protein S19)
- MT-CO3 (mitochondrially encoded cytochrome c oxidase III)
- BTG1 (BTG anti-proliferation factor 1)
- RPL34 (ribosomal protein L34)
- RPS21 (ribosomal protein S21)
- MT-ATP6 (mitochondrially encoded ATP synthase 6)
- TSC22D3 (TSC22 domain family member 3)
- JUN (Jun proto-oncogene, AP-1 transcription factor subunit)
- RPS6 (ribosomal protein S6)
- RPL5 (ribosomal protein L5)
- RPS9 (ribosomal protein S9)
- RPL10A (ribosomal protein L10a)
- MT-ND4 (mitochondrially encoded NADH dehydrogenase 4)
- FTH1 (ferritin heavy chain 1)
- RPSA (ribosomal protein SA)
- RPL32 (ribosomal protein L32)
- FTL (ferritin light chain)
- RPL30 (ribosomal protein L30)
- RPS27 (ribosomal protein S27)
- EEF1A1 (eukaryotic translation elongation factor 1 alpha 1)
- RPL28 (ribosomal protein L28)
- KLF2 (KLF transcription factor 2)
- NACA (nascent polypeptide associated complex subunit alpha)
- MT-CO1 (mitochondrially encoded cytochrome c oxidase I)
- RPL27A (ribosomal protein L27a)
- FAU (FAU ubiquitin like and ribosomal protein S30 fusion)
- RPL7A (ribosomal protein L7a)
- RPL39 (ribosomal protein L39)
- RPS18 (ribosomal protein S18)
- RPL23A (ribosomal protein L23a)
- RPS13 (ribosomal protein S13)
- B2M (beta-2-microglobulin)
- TXNIP (thioredoxin interacting protein)
- RPL13A (ribosomal protein L13a)
- RPLP0 (ribosomal protein lateral stalk subunit P0)
- MT-CO2 (mitochondrially encoded cytochrome c oxidase II)
- RPL37 (ribosomal protein L37)
- RPL36 (ribosomal protein L36)
- CXCR4 (C-X-C motif chemokine receptor 4)
- RPS7 (ribosomal protein S7)
- RPS2 (ribosomal protein S2)
- RPS23 (ribosomal protein S23)
- RPL19 (ribosomal protein L19)
- ZFP36L2 (ZFP36 like 2 zinc finger CCCH-type)
- JUND (JunD proto-oncogene, AP-1 transcription factor subunit)
- RPS15 (ribosomal protein S15)
- RPL3 (ribosomal protein L3)
- RPS4X (ribosomal protein S4 X-linked)
- RPL26 (ribosomal protein L26)
- RPS15A (ribosomal protein S15a)
- RPS28 (ribosomal protein S28)
- RPS25 (ribosomal protein S25)
- EEF1B2 (eukaryotic translation elongation factor 1 beta 2)
- RPS3 (ribosomal protein S3)
- RPL35 (ribosomal protein L35)
- RPL18A (ribosomal protein L18a)
- RPL15 (ribosomal protein L15)
- TMSB10 (thymosin beta 10)
- RPL31 (ribosomal protein L31)
- RPL12 (ribosomal protein L12)
- RPL29 (ribosomal protein L29)
- RPL38 (ribosomal protein L38)
- RPS24 (ribosomal protein S24)
- RPLP2 (ribosomal protein lateral stalk subunit P2)
- RPL9 (ribosomal protein L9)
- UBA52 (ubiquitin A-52 residue ribosomal protein fusion product 1)
- CD69 (CD69 molecule)
- H3-3B (H3.3 histone B)
- FOS (Fos proto-oncogene, AP-1 transcription factor subunit)
- RPS20 (ribosomal protein S20)
- RPS26 (ribosomal protein S26)
- RPL18 (ribosomal protein L18)
- RPL27 (ribosomal protein L27)
- HSP90AA1 (heat shock protein 90 alpha family class A member 1)
